Gene list: Anxiety and fear
Species: Homo sapiens
Database: Enrichr library DisGeNET
Set type: genes associated with a disease
Resource: https://www.disgenet.org

Genes (15):
ADCYAP1, ADCYAP1R1, ASIC4, ATP1A2, BDNF, CRH, DRD4, HTR1A, NPS, NPSR1, RGS2, SLC6A4, STMN1, TAC1, TMEM132D
